Gene group: Non-coding RNAs (part 4 of 4)
Species: Homo sapiens
Database: HGNC gene groups
Description: A non-coding RNA (ncRNA) is a functional RNA molecule that is not translated into a protein. Less-frequently used synonyms are non-protein-coding RNA (npcRNA), non-messenger RNA (nmRNA) and functional RNA (fRNA). The term small RNA (sRNA) is often used for short bacterial ncRNAs. The DNA sequence from which a non-coding RNA is transcribed is often called an RNA gene.  Non-coding RNA genes include highly abundant and functionally important RNAs such as transfer RNA (tRNA) and ribosomal RNA (rRNA), as well as RNAs such as snoRNAs, microRNAs, siRNAs, snRNAs, exRNAs, and piRNAs and the long ncRNAs that include examples such as Xist and HOTAIR (see here for a more complete list of ncRNAs). The number of ncRNAs encoded within the human genome is unknown, however recent transcriptomic and bioinformatic studies suggest the existence of thousands of ncRNAs., but see Since many of the newly identified ncRNAs have not been validated for their function, it is possible that many are non-functional. References: PMID:32090359.
Identifier: HGNC group 475
Child terms with annotated genes: MicroRNAs (MIR) (1912); Transfer RNAs (TR) (611); Long non-coding RNAs (6695); Small nucleolar RNAs (564); Ribosomal RNAs (64); Small nuclear RNAs (51); Piwi-interacting RNA clusters (PIRC) (114); Vault RNAs (VTRNA) (6); RNAs, Ro60-associated Y (RNY) (4); Small NF90 (ILF3) associated RNAs (SNAR) (28)

Long non-coding RNAs, continued:
SCAMP1-AS1, SCAND3-AS1, SCAT1, SCAT2, SCAT8, SCD-DT, SCDAL, SCEL-AS1, SCFD2-AS1, SCFD2-AS2, SCG3-AS1, SCG5-AS1, SCHLAP1, SCIRT, SCMH1-DT, SCN1A-AS1, SCOC-AS1, SCP2D1-AS1, SCREEM1, SCRG1-AS1, SCTR-AS1, SCUBE1-AS1, SCUBE1-AS2, SCUBE3-AS1, SDAD1-AS1,
SDCBP2-AS1, SDK1-AS1, SDK2-AS1, SEC23A-AS1, SEC24B-AS1, SEC61G-DT, SEC62-AS1, SELENOO-AS1, SEMA3B-AS1, SEMA3F-AS1, SEMA5A-AS1, SEMA5A-AS2, SEMA5A-AS3, SEMA5A-AS4, SEMA6A-AS1, SEMA6A-AS2, SENCR, SEPSECS-DT, SEPTIN11-AS1, SEPTIN11-DT, SEPTIN4-AS1, SEPTIN7-DT, SEPTIN9-DT, SERINC5-AS1, SERPINB9-AS1,
SERTAD2-AS1, SERTAD3-AS1, SERTAD4-AS1, SETBP1-DT, SETD4-AS1, SEZ6L-AS1, SF1-DT, SFSPAT, SFSWAP-AS1, SFTA1P, SFTPD-AS1, SGMS1-AS1, SGO1-AS1, SGSM2-AS1, SGSM3-AS1, SH3BP5-AS1, SH3D19-AS1, SH3GL1-AS1, SH3PXD2A-AS1, SH3RF1-AS1, SH3RF3-AS1, SH3TC2-DT, SHANK2-AS1, SHANK2-AS3, SHROOM3-AS1,
SHROOM3-AS2, SIAH2-AS1, SIDT1-AS1, SIGLEC10-AS1, SIGLEC10-AS2, SIL1-AS1, SILC1, SIM1-AS1, SIMALR, SIPA1L1-AS1, SIRLNT, SIRPG-AS1, SIRT1-AS, SIX3-AS1, SKAP1-AS1, SKAP1-AS2, SKOR1-AS1, SLC10A7-AS1, SLC12A2-DT, SLC12A5-AS1, SLC12A7-AS1, SLC12A9-AS1, SLC14A2-AS1, SLC16A1-AS1, SLC16A12-AS1,
SLC17A6-DT, SLC18A2-AS1, SLC1A2-AS1, SLC1A2-AS2, SLC1A3-AS1, SLC20A1-DT, SLC24A3-AS1, SLC24A3-AS2, SLC25A21-AS1, SLC25A21-AS2, SLC25A25-AS1, SLC25A28-DT, SLC25A29-AS1, SLC25A30-AS1, SLC25A34-AS1, SLC25A48-AS1, SLC25A48-AS2, SLC25A5-AS1, SLC26A4-AS1, SLC26A5-AS1, SLC26A9-AS1, SLC28A2-AS1, SLC28A3-AS1, SLC2A1-DT, SLC2A9-AS1,
SLC2A9-AS2, SLC2A9-AS3, SLC30A4-AS1, SLC30A6-DT, SLC35F3-AS1, SLC35F4-AS1, SLC38A2-AS1, SLC38A4-AS1, SLC38A9-DT, SLC39A12-AS1, SLC39A13-AS1, SLC44A3-AS1, SLC45A4-AS1, SLC45A4-AS2, SLC46A2-AS1, SLC49A3-AS1, SLC4A4-AS1, SLC4A4-AS2, SLC4A8-AS1, SLC5A4-AS1, SLC60A1-AS1, SLC60A2-DT, SLC67A1-AS, SLC6A1-AS1, SLC6A12-AS1,
SLC6A17-AS1, SLC71A1-AS1, SLC7A10-AS1, SLC7A11-AS1, SLC7A11-AS2, SLC7A14-AS1, SLC7A2-IT1, SLC7A5-AS1, SLC8A1-AS1, SLC9A3-AS1, SLC9A3-AS2, SLC9A3-OT1, SLC9A3R1-AS1, SLC9A9-AS1, SLC9A9-AS2, SLCO4A1-AS1, SLCO4A1-AS2, SLCO5A1-AS1, SLCO6A1-DT, SLEAR, SLFNL1-AS1, SLIRP-OT1, SLIT1-AS1, SLIT2-AS1, SLIT2-IT1,
SLIT3-AS1, SLIT3-AS2, SLURP2-AS1, SMAD1-AS1, SMAD1-AS2, SMAD3-AS1, SMAD3-DT, SMAD5-AS1, SMAD9-IT1, SMANTIS, SMARCA2-AS1, SMARCA5-AS1, SMARCAD1-DT, SMARCAL1-AS1, SMASR, SMC2-DT, SMCR2, SMCR5, SMG1-DT, SMG6-AS1, SMG6-IT1, SMG7-AS1, SMILR, SMIM10L2B-AS1, SMIM14-DT,
SMIM15-AS1, SMIM2-AS1, SMIM2-IT1, SMIM20-AS1, SMIM29-AS1, SMIM41-AS1, SMN1-AS1, SMN2-AS1, SMR3A-AS1, SMUG1-AS1, SMYD3-AS1, SMYD3-IT1, SNAI3-AS1, SNAP25-AS1, SNAP47-AS1, SNCA-AS1, SNCAIP-AS1, SNCAIP-AS2, SNCAIP-AS3, SNCAIP-AS4, SND1-DT, SND1-IT1, SNED1-AS1, SNHG1, SNHG10,
SNHG11, SNHG12, SNHG14, SNHG15, SNHG16, SNHG17, SNHG18, SNHG19, SNHG20, SNHG21, SNHG22, SNHG25, SNHG26, SNHG27, SNHG28, SNHG29, SNHG3, SNHG30, SNHG31, SNHG32, SNHG33, SNHG4, SNHG5, SNHG6, SNHG7,
SNHG8, SNHG9, SNRK-AS1, SNRPA1-DT, SNRPF-DT, SNTB1-AS1, SNTB1-AS2, SNTG2-AS1, SNX10-AS1, SNX2-AS1, SNX29-AS1, SNX29-AS2, SNX29-AS3, SNX30-DT, SNX7-DT, SNX9-AS1, SOCAR, SOCS2-AS1, SOCS3-DT, SOD1-DT, SOD2-OT1, SORBS2-AS1, SORBS2-AS2, SORCS3-AS1, SORD-AS1,
SORD-AS2, SORL1-AS1, SOS1-IT1, SOWAHB-AS1, SOX1-AS1, SOX1-OT, SOX2-OT, SOX21-AS1, SOX5-AS1, SOX7-AS1, SOX9-AS1, SP2-AS1, SPACA6-AS1, SPAG16-DT, SPAG5-AS1, SPANXA2-OT1, SPARCL1-AS1, SPART-AS1, SPATA13-AS1, SPATA17-AS1, SPATA3-AS1, SPATA41, SPATA42, SPATA8, SPATA8-AS1,
SPCS3-AS1, SPDYE1-AS1, SPECC1-DT, SPEN-AS1, SPIN4-AS1, SPINT1-AS1, SPMAP2L-DT, SPNS2-AS1, SPOCK1-AS1, SPOCK3-AS1, SPON1-AS1, SPON2-AS1, SPOPL-DT, SPRY4-AS1, SPRY4-IT1, SPTBN1-AS1, SPTBN1-AS2, SQLE-DT, SRCAP-AS1, SRD5A3-AS1, SREBF2-AS1, SRGAP2-AS1, SRGAP3-AS1, SRGAP3-AS2, SRGAP3-AS3,
SRGAP3-AS4, SRI-AS1, SRP14-DT, SRP54-AS1, SRPK2-AS1, SRRM2-AS1, SRRM4-AS1, SSBP2-AS1, SSBP3-AS1, SSBP3-AS2, SSH2-AS1, SSPN-AS1, SSTR5-AS1, SSU72-AS1, ST18-AS1, ST18-AS2, ST18-AS3, ST20, ST20-AS1, ST3GAL1-DT, ST3GAL3-AS1, ST3GAL5-AS1, ST3GAL6-AS1, ST6GAL2-IT1, ST7-AS1,
ST7-AS2, ST7-OT3, ST7-OT4, ST8SIA4-DT, ST8SIA5-DT, ST8SIA6-AS1, STAB2-AS1, STAG1-DT, STAG2-AS1, STAM-AS2, STAM-DT, STARD13-AS, STARD13-IT1, STARD4-AS1, STARD7-AS1, STAT4-AS1, STAU2-AS1, STEAP1B-AS1, STEAP2-AS1, STEAP3-AS1, STIM1-AS1, STIM2-AS1, STK24-AS1, STK32A-AS1, STK32B-AS1,
STK32B-DT, STK4-DT, STPG2-AS1, STPG3-AS1, STT3A-AS1, STUB1-DT, STX18-AS1, STX18-IT1, STX5-DT, STXBP5-AS1, SUCLA2-AS1, SUCLG2-DT, SUGCT-AS1, SUGT1-DT, SUNO1, SUV39H2-DT, SV2C-AS1, SV2C-AS2, SVIL-AS1, SWINGN, SYBU-AS1, SYMPK-AS1, SYN3-AS1, SYNAGE, SYNE1-AS1,
SYNE1-AS2, SYNE3-AS1, SYNGAP1-AS1, SYNJ2-IT1, SYNM-AS1, SYNM-AS2, SYNPO2-AS1, SYNPO2L-AS1, SYNPR-AS1, SYP-AS1, SYT1-AS1, SYT13-AS1, SYT15-AS1, SYT2-AS1, SYT9-AS1, SZT2-AS1, TAB2-AS1, TAB3-AS1, TAB3-AS2, TAC4-AS1, TACR1-AS1, TACR3-AS1, TAF12-DT, TAF1A-AS1, TAFA5-AS1,
TAGAP-AS1, TALAM1, TAMALIN-AS1, TANAR, TANGO2-AS1, TANK-AS1, TAPT1-AS1, TARID, TARS1-DT, TAT-AS1, TAX1BP1-AS1, TBC1D1-AS1, TBC1D22A-AS1, TBC1D26-AS1, TBC1D8-AS1, TBC1D9-AS1, TBC1D9-AS2, TBILA, TBL1XR1-AS1, TBX18-AS1, TBX2-AS1, TBX3-AS1, TBX5-AS1, TCEAL3-AS1, TCERG1L-AS1,
TCF12-DT, TCF4-AS1, TCF4-AS2, TCF7L1-IT1, TCL6, TDH-AS1, TDRD6-AS1, TDRG1, TDRKH-AS1, TEAD1-AS1, TEAD2-AS1, TEC-AS1, TEC-DT, TEDAR, TEDC2-AS1, TENM2-AS1, TENM2-AS2, TENM2-AS3, TENM2-AS4, TENM3-AS1, TENM3-AS3, TENM4-AS1, TENT2-AS1, TENT5C-DT, TEPSIN-AS1,
TERC, TERLR1, TERT-AS1, TERT-DT, TESC-AS1, TESHL, TET2-AS1, TEX12-AS1, TEX26-AS1, TEX26-AS2, TEX36-AS1, TEX41, TFAP2A-AS1, TFAP2A-AS2, TFAP2E-AS1, TFEB-AS1, TFIP11-DT, TFPI2-DT, TGFA-IT1, TGFB2-AS1, TGFB2-OT1, TGFB3-AS1, TGFBRAP1-AS1, TGILR, TH2LCRR,
THAP6-AS1, THAP7-AS1, THAP9-AS1, THBS1-AS1, THBS1-IT1, THBS2-AS1, THBS3-AS1, THBS4-AS1, THOC1-DT, THOC3-AS1, THOC7-AS1, THORLNC, THRB-AS1, THRB-AS2, THRB-IT1, THRIL, THSD4-AS1, THSD4-AS2, THUMPD3-AS1, THY1-AS1, TIALD, TIAM1-AS1, TICAM2-AS1, TIFAB-AS1, TILAM,
TILRLS, TIMMDC1-DT, TINAG-AS1, TIPARP-AS1, TIRAP-AS1, TLE1-DT, TLR8-AS1, TLX1NB, TM4SF1-AS1, TM4SF18-AS1, TM4SF19-AS1, TM7SF3-AS1, TMA16-AS1, TMC3-AS1, TMC5-AS1, TMCC1-DT, TMCC2-AS1, TMCO1-AS1, TMED2-DT, TMEM105, TMEM108-AS1, TMEM109-DT, TMEM11-DT, TMEM123-DT, TMEM128-DT,
TMEM131L-AS1, TMEM132D-AS1, TMEM132D-AS2, TMEM132E-DT, TMEM139-AS1, TMEM147-AS1, TMEM14B-DT, TMEM150C-AS1, TMEM154-AS1, TMEM154-AS2, TMEM161B-DT, TMEM167B-DT, TMEM18-DT, TMEM184B-AS1, TMEM184C-DT, TMEM202-AS1, TMEM212-AS1, TMEM212-IT1, TMEM220-AS1, TMEM242-DT, TMEM246-AS1, TMEM252-DT, TMEM254-AS1, TMEM26-AS1, TMEM263-DT,
TMEM269-DT, TMEM30A-DT, TMEM33-DT, TMEM41A-DT, TMEM44-AS1, TMEM44-AS2, TMEM51-AS1, TMEM51-AS2, TMEM72-AS1, TMEM92-AS1, TMEM9B-AS1, TMLHE-AS1, TMOD1-AS1, TMPO-AS1, TMPRSS6-AS1, TMSB15B-AS1, TMX4-AS1, TMZR1, TNFAIP8-AS1, TNFRSF10A-AS1, TNFRSF10A-DT, TNFRSF10B-AS1, TNFRSF14-AS1, TNK2-AS1, TNKS2-DT,
TNPO1-DT, TNR-IT1, TNRC17, TNRC18-AS1, TNRC6B-DT, TNS1-AS1, TNS2-AS1, TOB1-AS1, TODL, TOLLIP-DT, TOM1L2-AS1, TOMM20L-DT, TOMM22-DT, TONSL-AS1, TOX-DT, TP53COR1, TP53RK-DT, TP53TG1, TP73-AS2, TP73-AS3, TPBGL-AS1, TPM1-AS, TPPP-AS1, TPRG1-AS1, TPRG1-AS2,
TPT1-AS1, TPTE2-AS1, TRABD-AS1, TRABD2B-AS1, TRAF3IP2-AS1, TRAM1L1-AS1, TRAM2-AS1, TRAPPC12-AS1, TRCR1, TRD-AS1, TRDN-AS1, TRERNA1, TRG-AS1, TRHDE-AS1, TRIB1AL, TRIDDENT, TRIM11-AS1, TRIM2-AS1, TRIM31-AS1, TRIM36-IT1, TRIM41-AS1, TRIM52-AS1, TRIM67-AS1, TRIM7-AS1, TRIM7-AS2,
TRIM8-DT, TRINGS, TRIO-AS1, TRIP10-AS1, TRIQK-AS1, TRMT2B-AS1, TRMT44-AS1, TRMT61A-DT, TROAP-AS1, TRPC3-AS1, TRPC7-AS1, TRPC7-AS2, TRPM1-AS1, TRPM2-AS, TRPS1-AS1, TSBP1-AS1, TSC22D1-AS1, TSHR-AS1, TSHZ2-AS1, TSHZ3-AS1, TSIX, TSKU-AS1, TSNAX-DT, TSPAN11-AS1, TSPAN14-AS1,
TSPAN16-AS1, TSPAN18-AS1, TSPAN5-AS1, TSPAN5-DT, TSPAN9-IT1, TSPEAR-AS1, TSPOAP1-AS1, TTBK2-AS1, TTC12-DT, TTC14-DT, TTC21B-AS1, TTC23-AS1, TTC23L-AS1, TTC28-AS1, TTC29-AS1, TTC3-AS1, TTC32-DT, TTC36-AS1, TTC39A-AS1, TTC39C-AS1, TTC7B-AS1, TTC7B-AS2, TTC7B-AS3, TTC9-DT, TTLL1-AS1,
TTLL10-AS1, TTLL7-IT1, TTN-AS1, TTTY1, TTTY10, TTTY11, TTTY12, TTTY13, TTTY14, TTTY15, TTTY16, TTTY17A, TTTY17B, TTTY17C, TTTY18, TTTY19, TTTY1B, TTTY2, TTTY20, TTTY22, TTTY23, TTTY23B, TTTY2B, TTTY3, TTTY3B,
TTTY4, TTTY4B, TTTY4C, TTTY5, TTTY6, TTTY6B, TTTY7, TTTY7B, TTTY8, TTTY8B, TTTY9A, TTTY9B, TUB-AS1, TUBA1B-AS1, TUBA1C-AS1, TUBA3C-DT, TUSC7, TUSC8, TWF2-DT, TWSG1-DT, TXNDC11-AS1, TXNDC12-AS1, TXNDC15-AS1, TXNRD1-AS1, TYMSOS,
U2SURP-AS1, UAP1-DT, UBA6-DT, UBAC2-AS1, UBB-AS1, UBE2D3-AS1, UBE2E1-AS1, UBE2E2-DT, UBE2E3-DT, UBE2H-DT, UBE2I-AS1, UBE2Q1-AS1, UBE2R2-AS1, UBE2V2-AS1, UBL7-DT, UBOX5-AS1, UBQLN1-AS1, UBR5-DT, UBXN7-AS1, UCA1, UCA1-AS1, UCHL1-DT, UCKL1-AS1, UFD1-AS1, UFL1-AS1,
UGDH-AS1, UGT2B11-AS1, UGT2B28-AS1, UGT2B7-AS1, UGT2B7-AS2, UGT8-AS1, UHRF2-AS1, UICLM, UMLILO, UMODL1-AS1, UNC5B-AS1, UNC5C-AS1, UNKL-AS1, UPK1A-AS1, UQCRB-AS1, UQCRFS1-DT, URB1-DT, USH2A-AS1, USH2A-AS2, USP12-AS1, USP2-AS1, USP27X-DT, USP3-AS1, USP30-AS1, USP34-DT,
USP38-DT, USP46-DT, USP53-DT, USP6NL-AS1, USP7-AS1, UST-AS1, UST-AS2, UVRAG-DT, UXT-AS1, VAC14-AS1, VAC14-AS2, VAMP1-AS1, VASH1-AS1, VASH1-DT, VAV3-AS1, VCAN-AS1, VDAC1-AS1, VESTAR, VHRT, VILMIR, VIM-AS1, VIPR1-AS1, VIRMA-DT, VLDLR-AS1, VOPP1-DT,
VPS11-DT, VPS13A-AS1, VPS13B-DT, VPS13C-DT, VPS33B-DT, VPS39-DT, VPS45-AS1, VPS53-AS1, VPS9D1-AS1, VSIG10L-AS1, VSTM2A-OT1, VSTM2B-DT, VWA5B1-AS1, VWA8-AS1, VWC2L-IT1, WAC-AS1, WAKMAR1, WAKMAR2, WAPL-DT, WARS1-AS1, WARS2-AS1, WARS2-IT1, WASF3-AS1, WASHC5-AS1, WASIR1,
WASIR2, WASL-DT, WDFY3-AS1, WDFY3-AS2, WDR1-AS1, WDR11-DT, WDR19-DT, WDR35-DT, WDR5-DT, WDR5B-DT, WDR7-AS1, WDR7-OT1, WDR81-AS1, WDR86-AS1, WDTC1-DT, WEE2-AS1, WFS1-AS1, WIPF1-AS1, WNT5A-AS1, WRN-AS1, WSPAR, WT1-AS, WWC2-AS1, WWC2-AS2, WWC3-AS1,
WWOX-AS1, WWOX-AS2, WWP1-AS1, WWTR1-AS1, WWTR1-IT1, XACT, XIAP-AS1, XIRP2-AS1, XIST, XKR4-AS1, XPC-AS1, XXYLT1-AS1, XXYLT1-AS2, YAE1-DT, YAM1, YAP1-DT, YEATS2-AS1, YPEL3-DT, YTHDC2-DT, YTHDF3-DT, YWHAH-AS1, YY1-DT, ZBED3-AS1, ZBED5-AS1, ZBTB11-AS1,
ZBTB20-AS1, ZBTB20-AS2, ZBTB20-AS3, ZBTB20-AS4, ZBTB20-AS5, ZBTB24-DT, ZBTB40-IT1, ZBTB44-DT, ZBTB46-AS1, ZBTB46-AS2, ZBTB47-AS1, ZBTB7C-AS1, ZBTB7C-AS2, ZC3H18-DT, ZCCHC10-AS1, ZCCHC14-DT, ZDHHC12-DT, ZDHHC20-IT1, ZEB1-AS1, ZEB2-AS1, ZEBTR, ZFAND2A-DT, ZFAND3-DT, ZFAS1, ZFAT-AS1,
ZFHX2-AS1, ZFHX3-AS1, ZFHX3-AS2, ZFHX3-AS3, ZFHX4-AS1, ZFP14-AS1, ZFP28-DT, ZFP3-DT, ZFP69B-DT, ZFPM1-AS1, ZFPM2-AS1, ZFR-AS1, ZFX-AS1, ZFY-AS1, ZFYVE28-AS1, ZHX2-AS1, ZIC4-AS1, ZIM2-AS1, ZKSCAN2-DT, ZKSCAN7-AS1, ZMIZ1-AS1, ZMPSTE24-DT, ZMYM4-AS1, ZMYND10-AS1, ZNF114-AS1,
ZNF132-DT, ZNF133-AS1, ZNF143-AS1, ZNF205-AS1, ZNF213-AS1, ZNF217-AS1, ZNF22-AS1, ZNF222-DT, ZNF225-AS1, ZNF230-DT, ZNF232-AS1, ZNF236-DT, ZNF248-AS1, ZNF24TR, ZNF25-DT, ZNF252P-AS1, ZNF276-AS1, ZNF277-AS1, ZNF295-AS1, ZNF30-AS1, ZNF32-AS1, ZNF32-AS2, ZNF337-AS1, ZNF341-AS1, ZNF346-IT1,
ZNF350-AS1, ZNF385D-AS1, ZNF385D-AS2, ZNF407-AS1, ZNF426-DT, ZNF433-AS1, ZNF436-AS1, ZNF45-AS1, ZNF451-AS1, ZNF454-DT, ZNF460-AS1, ZNF470-DT, ZNF473-AS1, ZNF473CR, ZNF474-AS1, ZNF496-DT, ZNF497-AS1, ZNF497-AS2, ZNF503-AS1, ZNF503-AS2, ZNF516-AS1, ZNF516-DT, ZNF519-AS1, ZNF528-AS1, ZNF529-AS1,
ZNF536-AS1, ZNF555-AS1, ZNF561-AS1, ZNF566-AS1, ZNF567-DT, ZNF571-AS1, ZNF582-DT, ZNF584-DT, ZNF594-DT, ZNF606-AS1, ZNF608-AS1, ZNF628-DT, ZNF630-AS1, ZNF649-AS1, ZNF652-AS1, ZNF667-AS1, ZNF674-AS1, ZNF687-AS1, ZNF691-DT, ZNF692-DT, ZNF710-AS1, ZNF747-DT, ZNF775-AS1, ZNF778-DT, ZNF790-AS1,
ZNF793-AS1, ZNF8-DT, ZNF839P2, ZNF839P3, ZNF84-DT, ZNF846-DT, ZNF850-DT, ZNF888-AS1, ZNNT1, ZNRD2-DT, ZNRF3-AS1, ZNRF3-IT1, ZRANB2-AS1, ZRANB2-DT, ZSCAN16-AS1, ZSCAN2-AS1, ZSCAN5A-AS1, ZSWIM4-AS1, ZSWIM6-DT, ZSWIM8-AS1

Small nucleolar RNAs (564):
SCARNA1, SCARNA10, SCARNA11, SCARNA12, SCARNA13, SCARNA14, SCARNA15, SCARNA16, SCARNA17, SCARNA18, SCARNA18B, SCARNA2, SCARNA20, SCARNA21, SCARNA22, SCARNA23, SCARNA26A, SCARNA26B, SCARNA27, SCARNA28, SCARNA3, SCARNA4, SCARNA5, SCARNA6, SCARNA7,
SCARNA8, SCARNA9, SNORA1, SNORA10, SNORA100, SNORA101A, SNORA101B, SNORA103, SNORA104, SNORA105A, SNORA105B, SNORA105C, SNORA107, SNORA108, SNORA109, SNORA10B, SNORA11, SNORA110, SNORA111, SNORA112, SNORA113, SNORA114, SNORA115, SNORA116, SNORA117,
SNORA118, SNORA119, SNORA11B, SNORA11C, SNORA11D, SNORA11E, SNORA11F, SNORA11G, SNORA12, SNORA120, SNORA13, SNORA14A, SNORA14B, SNORA15, SNORA15B-1, SNORA15B-2, SNORA16A, SNORA16B, SNORA17A, SNORA17B, SNORA18, SNORA19, SNORA1B, SNORA20, SNORA20B,
SNORA21, SNORA21B, SNORA22, SNORA22B, SNORA22C, SNORA23, SNORA24, SNORA24B, SNORA25, SNORA25B, SNORA26, SNORA27, SNORA28, SNORA29, SNORA2A, SNORA2B, SNORA2C, SNORA30, SNORA30B, SNORA31, SNORA31B, SNORA32, SNORA33, SNORA35, SNORA35B,
SNORA36A, SNORA36B, SNORA36C, SNORA37, SNORA38, SNORA38B, SNORA3A, SNORA3B, SNORA3C, SNORA4, SNORA40, SNORA40B, SNORA40C, SNORA41, SNORA41B, SNORA44, SNORA46, SNORA47, SNORA48, SNORA48B, SNORA49, SNORA50A, SNORA50B, SNORA50C, SNORA50D,
SNORA51, SNORA52, SNORA53, SNORA54, SNORA55, SNORA56, SNORA57, SNORA58, SNORA58B, SNORA59A, SNORA59B, SNORA5A, SNORA5B, SNORA5C, SNORA6, SNORA60, SNORA61, SNORA62, SNORA63, SNORA63B, SNORA63C, SNORA63D, SNORA63E, SNORA64, SNORA65,
SNORA66, SNORA67, SNORA68, SNORA68B, SNORA69, SNORA70, SNORA70B, SNORA70C, SNORA70D, SNORA70E, SNORA70F, SNORA70G, SNORA70H, SNORA70I, SNORA70J, SNORA71A, SNORA71B, SNORA71C, SNORA71D, SNORA71E, SNORA72, SNORA73A, SNORA73B, SNORA74A, SNORA74B,
SNORA74C-1, SNORA74C-2, SNORA74D, SNORA75, SNORA75B, SNORA77, SNORA77B, SNORA78, SNORA79, SNORA79B, SNORA7A, SNORA7B, SNORA8, SNORA80A, SNORA80B, SNORA80C, SNORA80D, SNORA80E, SNORA81, SNORA84, SNORA86, SNORA87, SNORA88, SNORA89, SNORA9,
SNORA90, SNORA91, SNORA92, SNORA93, SNORA94, SNORA95, SNORA98, SNORA99, SNORA9B, SNORD10, SNORD100, SNORD101, SNORD102, SNORD103A, SNORD103B, SNORD103C, SNORD104, SNORD105, SNORD105B, SNORD107, SNORD108, SNORD109A, SNORD109B, SNORD11, SNORD110,
SNORD111, SNORD111B, SNORD112, SNORD113-1, SNORD113-2, SNORD113-3, SNORD113-4, SNORD113-5, SNORD113-6, SNORD113-7, SNORD113-8, SNORD113-9, SNORD114-1, SNORD114-10, SNORD114-11, SNORD114-12, SNORD114-13, SNORD114-14, SNORD114-15, SNORD114-16, SNORD114-17, SNORD114-18, SNORD114-19, SNORD114-2, SNORD114-20,
SNORD114-21, SNORD114-22, SNORD114-23, SNORD114-24, SNORD114-25, SNORD114-26, SNORD114-27, SNORD114-28, SNORD114-29, SNORD114-3, SNORD114-30, SNORD114-31, SNORD114-4, SNORD114-5, SNORD114-6, SNORD114-7, SNORD114-8, SNORD114-9, SNORD115-1, SNORD115-10, SNORD115-11, SNORD115-12, SNORD115-13, SNORD115-14, SNORD115-15,
SNORD115-16, SNORD115-17, SNORD115-18, SNORD115-19, SNORD115-2, SNORD115-20, SNORD115-21, SNORD115-22, SNORD115-23, SNORD115-24, SNORD115-25, SNORD115-26, SNORD115-27, SNORD115-28, SNORD115-29, SNORD115-3, SNORD115-30, SNORD115-31, SNORD115-32, SNORD115-33, SNORD115-34, SNORD115-35, SNORD115-36, SNORD115-37, SNORD115-38,
SNORD115-39, SNORD115-4, SNORD115-40, SNORD115-41, SNORD115-42, SNORD115-43, SNORD115-44, SNORD115-45, SNORD115-46, SNORD115-47, SNORD115-48, SNORD115-5, SNORD115-6, SNORD115-7, SNORD115-8, SNORD115-9, SNORD116-1, SNORD116-10, SNORD116-11, SNORD116-12, SNORD116-13, SNORD116-14, SNORD116-15, SNORD116-16, SNORD116-17,
SNORD116-18, SNORD116-19, SNORD116-2, SNORD116-20, SNORD116-21, SNORD116-22, SNORD116-23, SNORD116-24, SNORD116-25, SNORD116-26, SNORD116-27, SNORD116-28, SNORD116-29, SNORD116-3, SNORD116-30, SNORD116-4, SNORD116-5, SNORD116-6, SNORD116-7, SNORD116-8, SNORD116-9, SNORD117, SNORD118, SNORD119, SNORD11B,
SNORD12, SNORD121A, SNORD121B, SNORD123, SNORD124, SNORD125, SNORD126, SNORD127, SNORD128, SNORD129, SNORD12B, SNORD12C, SNORD13, SNORD130, SNORD131, SNORD132, SNORD133, SNORD134, SNORD135, SNORD136, SNORD137, SNORD138, SNORD139, SNORD13B-1, SNORD13B-2,
SNORD13C, SNORD13D, SNORD13E, SNORD13F, SNORD13G, SNORD13H, SNORD13I, SNORD13J, SNORD140, SNORD141A, SNORD141B, SNORD142, SNORD143, SNORD144, SNORD145, SNORD146, SNORD147, SNORD148, SNORD149, SNORD14A, SNORD14B, SNORD14C, SNORD14D, SNORD14E, SNORD150,
SNORD151, SNORD152, SNORD153, SNORD154, SNORD155, SNORD156, SNORD157, SNORD158, SNORD159, SNORD15A, SNORD15B, SNORD16, SNORD160, SNORD161, SNORD162, SNORD163, SNORD164, SNORD165, SNORD166, SNORD167, SNORD168, SNORD169, SNORD17, SNORD170, SNORD172,
SNORD173, SNORD175, SNORD18A, SNORD18B, SNORD18C, SNORD19, SNORD19B, SNORD19C, SNORD1A, SNORD1B, SNORD1C, SNORD2, SNORD20, SNORD21, SNORD22, SNORD23, SNORD24, SNORD25, SNORD26, SNORD27, SNORD28, SNORD28B, SNORD29, SNORD30, SNORD31,
SNORD31B, SNORD32A, SNORD32B, SNORD33, SNORD34, SNORD35A, SNORD35B, SNORD36A, SNORD36B, SNORD36C, SNORD37, SNORD38A, SNORD38B, SNORD38C, SNORD38D, SNORD3A, SNORD3B-1, SNORD3B-2, SNORD3C, SNORD3D, SNORD3E, SNORD3F, SNORD3G, SNORD3H, SNORD3I,
SNORD3J, SNORD3K, SNORD41, SNORD42A, SNORD42B, SNORD43, SNORD44, SNORD45A, SNORD45B, SNORD45C, SNORD46, SNORD47, SNORD48, SNORD49A, SNORD49B, SNORD4A, SNORD4B, SNORD5, SNORD50A, SNORD50B, SNORD51, SNORD52, SNORD53, SNORD53B, SNORD54,
SNORD55, SNORD56, SNORD57, SNORD58A, SNORD58B, SNORD58C, SNORD59A, SNORD59B, SNORD6, SNORD60, SNORD61, SNORD62A, SNORD62B, SNORD63, SNORD63B, SNORD64, SNORD65, SNORD65B, SNORD65C, SNORD66, SNORD67, SNORD68, SNORD69, SNORD7, SNORD70,
SNORD70B, SNORD71, SNORD72, SNORD73A, SNORD73B, SNORD74, SNORD74B, SNORD75, SNORD76, SNORD77, SNORD77B, SNORD78, SNORD79, SNORD8, SNORD80, SNORD81, SNORD82, SNORD83A, SNORD83B, SNORD84, SNORD86, SNORD87, SNORD88A, SNORD88B, SNORD88C,
SNORD89, SNORD9, SNORD90, SNORD91A, SNORD91B, SNORD92, SNORD93, SNORD94, SNORD95, SNORD96A, SNORD96B, SNORD97, SNORD98, SNORD99

Ribosomal RNAs (64):
- MT-RNR1 (mitochondrially encoded 12S RNA)
- MT-RNR2 (mitochondrially encoded 16S RNA)
- RNA18S1 (RNA, 18S ribosomal 1)
- RNA18S2 (RNA, 18S ribosomal 2)
- RNA18S3 (RNA, 18S ribosomal 3)
- RNA18S4 (RNA, 18S ribosomal 4)
- RNA18S5 (RNA, 18S ribosomal 5)
- RNA18SN1 (RNA, 18S ribosomal N1)
- RNA18SN2 (RNA, 18S ribosomal N2)
- RNA18SN3 (RNA, 18S ribosomal N3)
- RNA18SN4 (RNA, 18S ribosomal N4)
- RNA18SN5 (RNA, 18S ribosomal N5)
- RNA28S1 (RNA, 28S ribosomal 1)
- RNA28S2 (RNA, 28S ribosomal 2)
- RNA28S3 (RNA, 28S ribosomal 3)
- RNA28S4 (RNA, 28S ribosomal 4)
- RNA28S5 (RNA, 28S ribosomal 5)
- RNA28SN1 (RNA, 28S ribosomal N1)
- RNA28SN2 (RNA, 28S ribosomal N2)
- RNA28SN3 (RNA, 28S ribosomal N3)
- RNA28SN4 (RNA, 28S ribosomal N4)
- RNA28SN5 (RNA, 28S ribosomal N5)
- RNA45S1 (RNA, 45S pre-ribosomal 1)
- RNA45S2 (RNA, 45S pre-ribosomal 2)
- RNA45S3 (RNA, 45S pre-ribosomal 3)
- RNA45S4 (RNA, 45S pre-ribosomal 4)
- RNA45S5 (RNA, 45S pre-ribosomal 5)
- RNA45SN1 (RNA, 45S pre-ribosomal N1)
- RNA45SN2 (RNA, 45S pre-ribosomal N2)
- RNA45SN3 (RNA, 45S pre-ribosomal N3)
- RNA45SN4 (RNA, 45S pre-ribosomal N4)
- RNA45SN5 (RNA, 45S pre-ribosomal N5)
- RNA5-8S1 (RNA, 5.8S ribosomal 1)
- RNA5-8S2 (RNA, 5.8S ribosomal 2)
- RNA5-8S3 (RNA, 5.8S ribosomal 3)
- RNA5-8S4 (RNA, 5.8S ribosomal 4)
- RNA5-8S5 (RNA, 5.8S ribosomal 5)
- RNA5-8SN1 (RNA, 5.8S ribosomal N1)
- RNA5-8SN2 (RNA, 5.8S ribosomal N2)
- RNA5-8SN3 (RNA, 5.8S ribosomal N3)
- RNA5-8SN4 (RNA, 5.8S ribosomal N4)
- RNA5-8SN5 (RNA, 5.8S ribosomal N5)
- RNA5S1 (RNA, 5S ribosomal 1)
- RNA5S10 (RNA, 5S ribosomal 10)
- RNA5S11 (RNA, 5S ribosomal 11)
- RNA5S12 (RNA, 5S ribosomal 12)
- RNA5S13 (RNA, 5S ribosomal 13)
- RNA5S14 (RNA, 5S ribosomal 14)
- RNA5S15 (RNA, 5S ribosomal 15)
- RNA5S16 (RNA, 5S ribosomal 16)
- RNA5S17 (RNA, 5S ribosomal 17)
- RNA5S2 (RNA, 5S ribosomal 2)
- RNA5S3 (RNA, 5S ribosomal 3)
- RNA5S4 (RNA, 5S ribosomal 4)
- RNA5S5 (RNA, 5S ribosomal 5)
- RNA5S6 (RNA, 5S ribosomal 6)
- RNA5S7 (RNA, 5S ribosomal 7)
- RNA5S8 (RNA, 5S ribosomal 8)
- RNA5S9 (RNA, 5S ribosomal 9)
- RNR1 (RNA, ribosomal 45S cluster 1)
- RNR2 (RNA, ribosomal 45S cluster 2)
- RNR3 (RNA, ribosomal 45S cluster 3)
- RNR4 (RNA, ribosomal 45S cluster 4)
- RNR5 (RNA, ribosomal 45S cluster 5)

Small nuclear RNAs (51):
- RNU1-1 (RNA, U1 small nuclear 1)
- RNU1-2 (RNA, U1 small nuclear 2)
- RNU1-3 (RNA, U1 small nuclear 3)
- RNU1-4 (RNA, U1 small nuclear 4)
- RNU11 (RNA, U11 small nuclear)
- RNU12 (RNA, U12 small nuclear)
- RNU2-1 (RNA, U2 small nuclear 1)
- RNU2-2 (RNA, U2 small nuclear 2)
- RNU4-1 (RNA, U4 small nuclear 1)
- RNU4-2 (RNA, U4 small nuclear 2)
- RNU4ATAC (RNA, U4atac small nuclear)
- RNU5A-1 (RNA, U5A small nuclear 1)
- RNU5B-1 (RNA, U5B small nuclear 1)
- RNU5D-1 (RNA, U5D small nuclear 1)
- RNU5E-1 (RNA, U5E small nuclear 1)
- RNU5F-1 (RNA, U5F small nuclear 1)
- RNU6-1 (RNA, U6 small nuclear 1)
- RNU6-2 (RNA, U6 small nuclear 2)
- RNU6-7 (RNA, U6 small nuclear 7)
- RNU6-8 (RNA, U6 small nuclear 8)
- RNU6-9 (RNA, U6 small nuclear 9)
- RNU6ATAC (RNA, U6atac small nuclear)
- RNU7-1 (RNA, U7 small nuclear 1)
- RNVU1-1 (RNA, variant U1 small nuclear 1)
- RNVU1-14 (RNA, variant U1 small nuclear 14)
- RNVU1-15 (RNA, variant U1 small nuclear 15)
- RNVU1-17 (RNA, variant U1 small nuclear 17)
- RNVU1-18 (RNA, variant U1 small nuclear 18)
- RNVU1-19 (RNA, variant U1 small nuclear 19)
- RNVU1-2 (RNA, variant U1 small nuclear 2)
- RNVU1-20 (RNA, variant U1 small nuclear 20)
- RNVU1-21 (RNA, variant U1 small nuclear 21)
- RNVU1-22 (RNA, variant U1 small nuclear 22)
- RNVU1-23 (RNA, variant U1 small nuclear 23)
- RNVU1-24 (RNA, variant U1 small nuclear 24)
- RNVU1-25 (RNA, variant U1 small nuclear 25)
- RNVU1-26 (RNA, variant U1 small nuclear 26)
- RNVU1-27 (RNA, variant U1 small nuclear 27)
- RNVU1-28 (RNA, variant U1 small nuclear 28)
- RNVU1-29 (RNA, variant U1 small nuclear 29)
- RNVU1-2A (RNA, variant U1 small nuclear 2A)
- RNVU1-3 (RNA, variant U1 small nuclear 3)
- RNVU1-30 (RNA, variant U1 small nuclear 30)
- RNVU1-31 (RNA, variant U1 small nuclear 31)
- RNVU1-32 (RNA, variant U1 small nuclear 32)
- RNVU1-33 (RNA, variant U1 small nuclear 33)
- RNVU1-34 (RNA, variant U1 small nuclear 34)
- RNVU1-4 (RNA, variant U1 small nuclear 4)
- RNVU1-6 (RNA, variant U1 small nuclear 6)
- RNVU1-7 (RNA, variant U1 small nuclear 7)
- RNVU1-8 (RNA, variant U1 small nuclear 8)

Piwi-interacting RNA clusters (PIRC) (114):
- PIRC1 (piwi-interacting RNA cluster 1)
- PIRC10 (piwi-interacting RNA cluster 10)
- PIRC100 (piwi-interacting RNA cluster 100)
- PIRC101 (piwi-interacting RNA cluster 101)
- PIRC102 (piwi-interacting RNA cluster 102)
- PIRC103 (piwi-interacting RNA cluster 103)
- PIRC104 (piwi-interacting RNA cluster 104)
- PIRC105 (piwi-interacting RNA cluster 105)
- PIRC106 (piwi-interacting RNA cluster 106)
- PIRC107 (piwi-interacting RNA cluster 107)
- PIRC108 (piwi-interacting RNA cluster 108)
- PIRC109 (piwi-interacting RNA cluster 109)
- PIRC11 (piwi-interacting RNA cluster 11)
- PIRC110 (piwi-interacting RNA cluster 110)
- PIRC111 (piwi-interacting RNA cluster 111)
- PIRC112 (piwi-interacting RNA cluster 112)
- PIRC113 (piwi-interacting RNA cluster 113)
- PIRC114 (piwi-interacting RNA cluster 114)
- PIRC12 (piwi-interacting RNA cluster 12)
- PIRC13 (piwi-interacting RNA cluster 13)
- PIRC14 (piwi-interacting RNA cluster 14)
- PIRC15 (piwi-interacting RNA cluster 15)
- PIRC16 (piwi-interacting RNA cluster 16)
- PIRC17 (piwi-interacting RNA cluster 17)
- PIRC18 (piwi-interacting RNA cluster 18)
- PIRC19 (piwi-interacting RNA cluster 19)
- PIRC2 (piwi-interacting RNA cluster 2)
- PIRC20 (piwi-interacting RNA cluster 20)
- PIRC21 (piwi-interacting RNA cluster 21)
- PIRC22 (piwi-interacting RNA cluster 22)
- PIRC23 (piwi-interacting RNA cluster 23)
- PIRC24 (piwi-interacting RNA cluster 24)
- PIRC25 (piwi-interacting RNA cluster 25)
- PIRC26 (piwi-interacting RNA cluster 26)
- PIRC27 (piwi-interacting RNA cluster 27)
- PIRC28 (piwi-interacting RNA cluster 28)
- PIRC29 (piwi-interacting RNA cluster 29)
- PIRC3 (piwi-interacting RNA cluster 3)
- PIRC30 (piwi-interacting RNA cluster 30)
- PIRC31 (piwi-interacting RNA cluster 31)
- PIRC32 (piwi-interacting RNA cluster 32)
- PIRC33 (piwi-interacting RNA cluster 33)
- PIRC34 (piwi-interacting RNA cluster 34)
- PIRC35 (piwi-interacting RNA cluster 35)
- PIRC36 (piwi-interacting RNA cluster 36)
- PIRC37 (piwi-interacting RNA cluster 37)
- PIRC38 (piwi-interacting RNA cluster 38)
- PIRC39 (piwi-interacting RNA cluster 39)
- PIRC4 (piwi-interacting RNA cluster 4)
- PIRC40 (piwi-interacting RNA cluster 40)
- PIRC41 (piwi-interacting RNA cluster 41)
- PIRC42 (piwi-interacting RNA cluster 42)
- PIRC43 (piwi-interacting RNA cluster 43)
- PIRC44 (piwi-interacting RNA cluster 44)
- PIRC45 (piwi-interacting RNA cluster 45)
- PIRC46 (piwi-interacting RNA cluster 46)
- PIRC47 (piwi-interacting RNA cluster 47)
- PIRC48 (piwi-interacting RNA cluster 48)
- PIRC49 (piwi-interacting RNA cluster 49)
- PIRC5 (piwi-interacting RNA cluster 5)
- PIRC50 (piwi-interacting RNA cluster 50)
- PIRC51 (piwi-interacting RNA cluster 51)
- PIRC52 (piwi-interacting RNA cluster 52)
- PIRC53 (piwi-interacting RNA cluster 53)
- PIRC54 (piwi-interacting RNA cluster 54)
- PIRC55 (piwi-interacting RNA cluster 55)
- PIRC56 (piwi-interacting RNA cluster 56)
- PIRC57 (piwi-interacting RNA cluster 57)
- PIRC58 (piwi-interacting RNA cluster 58)
- PIRC59 (piwi-interacting RNA cluster 59)
- PIRC6 (piwi-interacting RNA cluster 6)
- PIRC60 (piwi-interacting RNA cluster 60)
- PIRC61 (piwi-interacting RNA cluster 61)
- PIRC62 (piwi-interacting RNA cluster 62)
- PIRC63 (piwi-interacting RNA cluster 63)
- PIRC64 (piwi-interacting RNA cluster 64)
- PIRC65 (piwi-interacting RNA cluster 65)
- PIRC66 (piwi-interacting RNA cluster 66)
- PIRC67 (piwi-interacting RNA cluster 67)
- PIRC68 (piwi-interacting RNA cluster 68)
- PIRC69 (piwi-interacting RNA cluster 69)
- PIRC7 (piwi-interacting RNA cluster 7)
- PIRC70 (piwi-interacting RNA cluster 70)
- PIRC71 (piwi-interacting RNA cluster 71)
- PIRC72 (piwi-interacting RNA cluster 72)
- PIRC73 (piwi-interacting RNA cluster 73)
- PIRC74 (piwi-interacting RNA cluster 74)
- PIRC75 (piwi-interacting RNA cluster 75)
- PIRC76 (piwi-interacting RNA cluster 76)
- PIRC77 (piwi-interacting RNA cluster 77)
- PIRC78 (piwi-interacting RNA cluster 78)
- PIRC79 (piwi-interacting RNA cluster 79)
- PIRC8 (piwi-interacting RNA cluster 8)
- PIRC80 (piwi-interacting RNA cluster 80)
- PIRC81 (piwi-interacting RNA cluster 81)
- PIRC82 (piwi-interacting RNA cluster 82)
- PIRC83 (piwi-interacting RNA cluster 83)
- PIRC84 (piwi-interacting RNA cluster 84)
- PIRC85 (piwi-interacting RNA cluster 85)
- PIRC86 (piwi-interacting RNA cluster 86)
- PIRC87 (piwi-interacting RNA cluster 87)
- PIRC88 (piwi-interacting RNA cluster 88)
- PIRC89 (piwi-interacting RNA cluster 89)
- PIRC9 (piwi-interacting RNA cluster 9)
- PIRC90 (piwi-interacting RNA cluster 90)
- PIRC91 (piwi-interacting RNA cluster 91)
- PIRC92 (piwi-interacting RNA cluster 92)
- PIRC93 (piwi-interacting RNA cluster 93)
- PIRC94 (piwi-interacting RNA cluster 94)
- PIRC95 (piwi-interacting RNA cluster 95)
- PIRC96 (piwi-interacting RNA cluster 96)
- PIRC97 (piwi-interacting RNA cluster 97)
- PIRC98 (piwi-interacting RNA cluster 98)
- PIRC99 (piwi-interacting RNA cluster 99)

Vault RNAs (VTRNA) (6):
VTRNA1-1, VTRNA1-2, VTRNA1-3, VTRNA2-1, VTRNA2-2P, VTRNA3-1P

RNAs, Ro60-associated Y (RNY) (4):
RNY1 RNY3 RNY4 RNY5

Small NF90 (ILF3) associated RNAs (SNAR) (28):
- SNAR-A1 (small NF90 (ILF3) associated RNA A1)
- SNAR-A10 (small NF90 (ILF3) associated RNA A10)
- SNAR-A11 (small NF90 (ILF3) associated RNA A11)
- SNAR-A12 (small NF90 (ILF3) associated RNA A12)
- SNAR-A13 (small NF90 (ILF3) associated RNA A13)
- SNAR-A14 (small NF90 (ILF3) associated RNA A14)
- SNAR-A2 (small NF90 (ILF3) associated RNA A2)
- SNAR-A3 (small NF90 (ILF3) associated RNA A3)
- SNAR-A4 (small NF90 (ILF3) associated RNA A4)
- SNAR-A5 (small NF90 (ILF3) associated RNA A5)
- SNAR-A6 (small NF90 (ILF3) associated RNA A6)
- SNAR-A7 (small NF90 (ILF3) associated RNA A7)
- SNAR-A8 (small NF90 (ILF3) associated RNA A8)
- SNAR-A9 (small NF90 (ILF3) associated RNA A9)
- SNAR-B1 (small NF90 (ILF3) associated RNA B1)
- SNAR-B2 (small NF90 (ILF3) associated RNA B2)
- SNAR-C1 (small NF90 (ILF3) associated RNA C1)
- SNAR-C2 (small NF90 (ILF3) associated RNA C2)
- SNAR-C3 (small NF90 (ILF3) associated RNA C3)
- SNAR-C4 (small NF90 (ILF3) associated RNA C4)
- SNAR-C5 (small NF90 (ILF3) associated RNA C5)
- SNAR-D (small NF90 (ILF3) associated RNA D)
- SNAR-E (small NF90 (ILF3) associated RNA E)
- SNAR-F (small NF90 (ILF3) associated RNA F)
- SNAR-G1 (small NF90 (ILF3) associated RNA G1)
- SNAR-G2 (small NF90 (ILF3) associated RNA G2)
- SNAR-H (small NF90 (ILF3) associated RNA H)
- SNAR-I (small NF90 (ILF3) associated RNA I)
